# bis(5'-adenosyl)-triphosphatase activity

Organism: Gallus gallus
Source: Gene Ontology annotations
Aspect: molecular function
Evidence codes: IEA electronic annotation

Catalysis of the reaction: P(1),P(3)-bis(5'-adenosyl) triphosphate + H2O = ADP + AMP + 2 H+.

Genes annotated directly (3):
- FHIT (fragile histidine triad diadenosine triphosphatase): enables, IEA
- ENPP4 (ectonucleotide pyrophosphatase/phosphodiesterase 4 (putative)): enables, IEA
- ENPP3 (ectonucleotide pyrophosphatase/phosphodiesterase 3): enables, IEA

Identifier: GO:0047710
Parent terms: is a pyrophosphatase activity
